KIF5B
Homo sapiens, miEAA, NPInter mature

microRNAs (111):
hsa-miR-105-3p, hsa-miR-1206, hsa-miR-1244, hsa-miR-1257, hsa-miR-1263, hsa-miR-1271-5p, hsa-miR-1277-3p, hsa-miR-1294, hsa-miR-1296-5p, hsa-miR-130b-3p, hsa-miR-1322, hsa-miR-142-3p, hsa-miR-150-3p, hsa-miR-154-3p, hsa-miR-15a-3p, hsa-miR-15b-3p, hsa-miR-16-1-3p, hsa-miR-183-3p, hsa-miR-186-3p, hsa-miR-1910-5p, hsa-miR-192-3p, hsa-miR-195-3p, hsa-miR-199a-3p, hsa-miR-199b-3p, hsa-miR-200b-3p,
hsa-miR-200c-3p, hsa-miR-202-3p, hsa-miR-203a-3p, hsa-miR-205-3p, hsa-miR-2054, hsa-miR-208a-3p, hsa-miR-208b-3p, hsa-miR-2115-3p, hsa-miR-2117, hsa-miR-215-5p, hsa-miR-25-3p, hsa-miR-300, hsa-miR-302a-3p, hsa-miR-302b-3p, hsa-miR-302c-3p, hsa-miR-302d-3p, hsa-miR-302e, hsa-miR-3074-3p, hsa-miR-30a-3p, hsa-miR-30d-3p, hsa-miR-30e-3p, hsa-miR-3125, hsa-miR-3129-5p, hsa-miR-3182, hsa-miR-3189-3p,
hsa-miR-32-3p, hsa-miR-335-3p, hsa-miR-337-3p, hsa-miR-361-3p, hsa-miR-363-3p, hsa-miR-367-3p, hsa-miR-371a-3p, hsa-miR-372-3p, hsa-miR-373-3p, hsa-miR-379-3p, hsa-miR-381-3p, hsa-miR-383-5p, hsa-miR-424-3p, hsa-miR-4264, hsa-miR-4277, hsa-miR-429, hsa-miR-4327, hsa-miR-455-3p, hsa-miR-494-3p, hsa-miR-497-3p, hsa-miR-498-5p, hsa-miR-499a-3p, hsa-miR-512-3p, hsa-miR-513a-3p, hsa-miR-520a-3p,
hsa-miR-520b-3p, hsa-miR-520c-3p, hsa-miR-520d-3p, hsa-miR-520e-3p, hsa-miR-544a, hsa-miR-545-3p, hsa-miR-548g-3p, hsa-miR-548k, hsa-miR-548n, hsa-miR-548p, hsa-miR-548u, hsa-miR-549a-3p, hsa-miR-553, hsa-miR-562, hsa-miR-568, hsa-miR-570-3p, hsa-miR-579-3p, hsa-miR-582-3p, hsa-miR-590-3p, hsa-miR-592, hsa-miR-616-3p, hsa-miR-641, hsa-miR-646, hsa-miR-664a-3p, hsa-miR-7-1-3p,
hsa-miR-7-2-3p, hsa-miR-761, hsa-miR-877-3p, hsa-miR-892a, hsa-miR-9-3p, hsa-miR-922, hsa-miR-92a-1-5p, hsa-miR-92b-3p, hsa-miR-936, hsa-miR-942-5p, hsa-miR-96-3p
